Organism: Rattus norvegicus
Source: Rat Genome Database disease ontology annotations
Evidence codes: ISO sequence orthology

Genes annotated directly (1):
- Lss (lanosterol synthase): ISO from OMIM; ISO from ClinVar PMID:17576681

Disease: cataract 44
A cataract that has material basis in homozygous mutation in the LSS gene on chromosome 21q22.
Identifier: DOID:0110267
Synonyms: congenital cataract-44; CTRCT44; total early-onset cataract
Parent terms: is a autosomal recessive disease; is a cataract
